Drug targets in DrugBank (Homo sapiens), drug, status and target genes

Hydroxy(oxo)(2-{(1S)-2,2,2-trifluoro-1-[2-(trimethylarsonio)ethoxy]ethyl}phenyl)ammonium (experimental): ACHE
Imidocarb (status not stated): ACHE
M-(N,N,N-Trimethylammonio)-2,2,2-Trifluoro-1,1-Dihydroxyethylbenzene (experimental): ACHE
MF268 (experimental): ACHE
Malathion (approved): ACHE, BCHE
Methanesulfonyl Fluoride (status not stated): ACHE
Methylphosphinate (experimental): ACHE
Methylphosphinic Acid (experimental): ACHE, BCHE
Methylthioninium (experimental): ACHE
NAP-226-90 (experimental): ACHE
Neostigmine (approved): ACHE
Obidoxime (experimental): ACHE
Pralidoxime (approved): ACHE, BCHE
Propidium (experimental): ACHE
Pyridostigmine (approved): ACHE, BCHE, F10
Rivastigmine (approved): ACHE, BCHE
TACRINE(8)-4-AMINOQUINOLINE (experimental): ACHE
Tyrothricin (approved): ACHE
Zanapezil (status not stated): ACHE
beta-L-fucose (experimental): ACHE
AQ-13 (status not stated): ACKR1
Bempedoic acid (approved): ACLY
4-Hydroxy-Aconitate Ion (experimental): ACO2
Aconitate Ion (experimental): ACO2
Alpha-Methylisocitric Acid (experimental): ACO2
Tricarballylic acid (experimental): ACO2
2-Undecanone (experimental): ACOT13
(3R)-3-HYDROXYDODECANOIC ACID (experimental): ACOX1
(2R,3R)-2,3-Dihydroxy-4-oxo-4-(propylamino)butanoic acid (experimental): ACP3
Alpha-Benzyl-Aminobenzyl-Phosphonic Acid (experimental): ACP3
Sipuleucel-T (approved): ACP3
2-(6-HYDROXY-1,3-BENZOTHIAZOL-2-YL)-1,3-THIAZOL-4(5H)-ONE (experimental): ACSBG1
1-Methylhistidine (experimental): ACTA1
Aplyronine A (experimental): ACTA1
Jaspisamide A (experimental): ACTA1
Kabiramide C (experimental): ACTA1
Latrunculin B (experimental): ACTA1, SPIRE2, MRTFA
Reidispongiolide A (experimental): ACTA1
Reidispongiolide C (experimental): ACTA1
Sphinxolide B (experimental): ACTA1
